Gene set: GOBP_RESPONSE_TO_GAMMA_RADIATION
Species: Mus musculus
Database: MSigDB 2026.2.Mm, GO biological process
Description: response to gamma radiation
Exact source: GO:0010332

Members (59):
- Gpx1 (glutathione peroxidase 1)
- Lig4 (ligase IV, DNA, ATP-dependent)
- Rad51 (RAD51 recombinase)
- Zmpste24 (zinc metallopeptidase, STE24)
- Gata3 (GATA binding protein 3)
- Dcun1d3 (defective in cullin neddylation 1 domain containing 3)
- Xrcc2 (X-ray repair complementing 2)
- Ptprc (protein tyrosine phosphatase receptor type C)
- Hsf1 (heat shock factor 1)
- Map3k20 (mitogen-activated protein kinase kinase kinase 20)
- Yap1 (yes-associated protein 1)
- Prkaa1 (protein kinase, AMP-activated, alpha 1 catalytic subunit)
- Brca2 (breast cancer 2, early onset)
- Cyba (cytochrome b-245, alpha polypeptide)
- Bak1 (BCL2-antagonist/killer 1)
- Bcl2 (B cell leukemia/lymphoma 2)
- Ddias (DNA damage-induced apoptosis suppressor)
- Tlk2 (tousled-like kinase 2 (Arabidopsis))
- Smad3 (SMAD family member 3)
- Trex1 (three prime repair exonuclease 1)
- Gtf2h5 (general transcription factor IIH, polypeptide 5)
- Tmem109 (transmembrane protein 109)
- Tgfb1 (transforming growth factor, beta 1)
- Rnf4 (ring finger protein 4)
- Cdkn2a (cyclin dependent kinase inhibitor 2A)
- Fancd2 (Fanconi anemia, complementation group D2)
- Ccl2 (C-C motif chemokine ligand 2)
- Egr1 (early growth response 1)
- Tspyl5 (testis-specific protein, Y-encoded-like 5)
- Sod2 (superoxide dismutase 2, mitochondrial)
- Atr (ataxia telangiectasia and Rad3 related)
- Cdkn1a (cyclin dependent kinase inhibitor 1A)
- Bax (BCL2-associated X protein)
- Chek2 (checkpoint kinase 2)
- Mdm2 (MDM2 proto-oncogene)
- Apobec1 (apolipoprotein B mRNA editing enzyme, catalytic polypeptide 1)
- Tigar (Trp53 induced glycolysis regulatory phosphatase)
- Ccl7 (C-C motif chemokine ligand 7)
- Cbl (Cbl proto-oncogene)
- Prkdc (protein kinase, DNA activated, catalytic polypeptide)
- Hras (Hras proto-oncogene, GTPase)
- Bcl2l1 (BCL2-like 1)
- Xrcc4 (X-ray repair complementing 4)
- Polb (polymerase (DNA directed), beta)
- Top1 (topoisomerase (DNA) I)
- Ercc6 (excision repair cross-complementing rodent repair deficiency, complementation group 6)
- Atm (ataxia telangiectasia mutated)
- Pml (promyelocytic leukemia)
- Trp53 (transformation related protein 53)
- Xrcc6 (X-ray repair cross complementing 6)
- Cryab (crystallin, alpha B)
- Men1 (multiple endocrine neoplasia 1)
- H2ax (H2A.X variant histone)
- Wrn (Werner syndrome RecQ like helicase)
- Pnp (purine-nucleoside phosphorylase)
- Elk1 (ETS transcription factor ELK1)
- Xrcc5 (X-ray repair complementing 5)
- Cxcl2 (C-X-C motif chemokine ligand 2)
- Kdm1a (lysine (K)-specific demethylase 1A)
